Organism: Bos taurus
Source: Gene Ontology annotations
Aspect: cellular component
Evidence codes: IEA electronic annotation; ISS sequence or structural similarity

Genes annotated directly (2):
- GK2 (glycerol kinase 2): located in, IEA
- IRGC (immunity related GTPase cinema): located in, IEA; ISS

GO term: sperm mitochondrial sheath
The tightly packed helical sheath of ATP-producing mitochondria restricted to the midpiece of the sperm flagellum.
Identifier: GO:0097226
Parent terms: is a cellular anatomical structure; part of sperm midpiece
